Organism: Homo sapiens
Source: Harmonizome dataset CTD Gene-Disease Associations
Set type: disease
Association: gene-disease associations by manual literature curation
Measurement: association by literature curation

Genes (10):
CALM2, SCARB1, GCC1, APOL2, CAMK2B, FDFT1, ABCB1, CNR1, CALM1, AKT1

Gene set: Marijuana Abuse
A substance abuse that involves the recurring use of cannabis despite negative consequences. (Human Disease Ontology, DOID_9505)
Link: http://ctdbase.org/detail.go?type=disease&acc=MESH:D002189
